Gene list: PMC7201019 F5
Species: Homo sapiens
Database: Enrichr library PFOCR Pathways 2023
Study: PMC7201019
Set type: genes read from a pathway figure of a published paper
Resource: https://pfocr.wikipathways.org/

Genes (29):
ACAN ADK ALDOA CCS CLTA CTSS FLNA FOS GAL GUSB HADH HADHA IDUA JUN LTA LYN MDH2 MTOR NAPA PC PCX PTEN RELA RETSAT RHOA
TEK TG UROD UROS
